Transcription factor: CLOCK (clock circadian regulator)
Species: Homo sapiens
Database: ChEA3, Enrichr query co-occurrence library
Content: the 300 genes that most often appear with the factor in gene lists submitted for enrichment analysis

Co-occurring genes (299):
NCOA3 PDPK1 LCOR NFAT5 EGR1 RORA TAOK1 BMAL1 ROCK2 BMPR2 CDKN1A LPP NR3C1 CHD9 MBNL1 TRAF3 PIK3R1 EEA1 PTEN CREB1 PXDN TCF7L2 AFF4 BHLHE40 CTDSP2
NFIB KMT2C PHIP TBL1XR1 CHD6 LNPEP ARID5B RICTOR APC INSL6 NF1 NIPBL JUN HOOK3 MYC NCOA2 CDK6 ATXN1 CPEB4 IL6ST WNK1 HIF1A EP300 MEF2C POLR1G
ZBTB20 LRIG1 HOOK1 JMJD1C ARHGAP5 PIK3C2A ATRX TNPO1 VEGFA NFIA ATP2A2 ANKRD12 FOXO1 FOXO3 NR1D2 ASH1L SMG1 HHAT TCF12 MYCBP2 ZNF148 TEAD1 FOS PIGU IGF1R
NRIP1 DST MBNL2 BBX BRWD1 AURKB SLC4A7 MYO5A DPYSL2 TNRC6B MAP3K2 ARHGEF12 MEF2A PSD3 ZEB1 AKT3 EGFR AHNAK HIPK2 HOOK2 SMAD3 STAT3 ABCA1 ITPR1 ELK4
PTPN4 RB1 CNOT6L TRIM33 KLF3 MED13 BIRC6 TRIP12 PRNP RASA1 KLF4 CCND1 HIPK3 MGAM MAN1A2 ZNF292 DDR2 BAZ2B GNPDA1 REV3L TGFBR2 SLC38A2 FOSL2 TRPS1 LRP6
E2F3 ZEB2 ATM OSBPL8 CHEK2 NFE2L2 FOXP1 GSK3B SP1 FEM1C PHC3 KIF1B RB1CC1 DLEC1 PPP1R12A USP9X HYCC2 AKAP11 CREBBP DICER1 NBEAL1 TRIM2 SBNO1 CHD7 CEP350
HIVEP2 RC3H2 GNAQ MYO9A KLF7 TXNIP KRAS NUFIP2 JARID2 PHF3 AKAP9 SKIL CELSR1 KMT2A TET2 STAG2 PTP4A3 ZFHX3 NCOA1 FNDC3B SMAD2 SMARCA2 UHMK1 WDFY3 NAMPT
RANBP2 ARID2 MAPK1 NEDD4L USP34 ROCK1 BCL2 NSD1 MAPK8 GOLGA4 LDLR NCOR1 FCHO2 CD2AP PURA FBXW7 UTRN LYST FNDC3A OXR1 KLF12 GLS2 CLTC VPS13C ZMYM2
PKN2 PAFAH1B1 RAPGEF6 NCKAP1 TRIO MDM2 HELZ NR2C2 PITRM1 DUSP12 MIB1 KLF9 CAMSAP2 HECA KLF6 GDNF DAAM1 STAT1 SPRED1 AFF1 PDS5B HSPH1 BCLAF1 DMXL1 OTUD4
BPTF PHF20L1 QSER1 ACAP2 EPAS1 CERS6 UBR3 MBD1 ZFP36L1 UBN2 ZMAT3 NFIC ERBIN VPS13A REST CCND2 SP3 CPEB2 PBRM1 YWHAZ MRTFB RUNX1 EFNA2 RREB1 SOS1
LIFR MELTF PIK3CA FLNB SMAD5 CHD1 POU2F1 PDS5A FRYL PKN1 PCDHB16 RPS6KA3 SYNE1 ASXL2 ARRDC3 TFRC MACF1 TJP1 SRCAP MAN2A1 CCDC88A THBS1 CLIP1 FZD9 ATP2B1
ARID4B SECISBP2L BTG2 PER2 PANK3 CDC42BPA NLRP6 AHR PPARA HSPA4L ARID1A STRN PDLIM5 NCOR2 PRKCSH PGAP3 ETS2 PLPPR3 ITGA6 CLIC4 SYNCRIP PRKCA EVI5 TMEM245
